microRNA set: CCAGCGC
Species: Gallus gallus
Database: miEAA, miRBase Seed family mature

microRNAs (1):
- gga-miR-7467-5p
